Gene set: Cell cycle
Species: Homo sapiens
Database: Harmonizome dataset PANTHER Pathways
Description: The progression of biochemical and morphological phases and events that occur in a cell during successive cell replication or nuclear replication events. Canonically, the cell cycle comprises the replication and segregation of genetic material followed by the division of the cell, but in endocycles or syncytial cells nuclear replication or nuclear division may not be followed by cell division. (Gene Ontology, GO_0007049)
Link: http://www.pantherdb.org/pathway/pathDetail.do?clsAccession=P00013
Set type: pathway
Association: protein-pathway associations from curated pathways
Measurement: association by literature curation

Genes (14):
CCNE2, CCNE1, PSMD13, PSMD4, PSMD12, PSMD11, PSMD7, CINP, PSME3, PSMD3, RPA3, PSMD14, CCND3, CCND2
